GO term: adenylate cyclase activity
Species: Gallus gallus
Database: Gene Ontology annotations
Description: Catalysis of the reaction: ATP = 3',5'-cyclic AMP + diphosphate.
Identifier: GO:0004016
Synonyms: adenylyl cyclase activity
Parent terms: is a cyclase activity; is a phosphorus-oxygen lyase activity
Aspect: molecular function
Evidence codes: EXP inferred from experiment; IBA biological aspect of ancestor; IEA electronic annotation; ISS sequence or structural similarity

Genes annotated directly (2):
- A0A8V0Y3Y6: enables, IBA
- ADCY9 (adenylate cyclase 9): enables, EXP PMID:11322775; IEA; IBA; ISS

Genes annotated directly: enables, IEA; IBA (7):
ADCY1 ADCY2 ADCY3 ADCY5 ADCY6 ADCY7 ADCY8
